# HP_RESTRICTED_OR_REPETITIVE_BEHAVIORS_OR_INTERESTS

Organism: Homo sapiens
Source: MSigDB 2026.2.Hs, Human Phenotype Ontology

Restricted or repetitive behaviors or interests. A broad range of compulsive behaviors are repeated, including simple motor stereotypies and tics, as well as more complex repetitive movements or compulsions. []

Members (324):
ADGRL1, ADNP, AFF2, AFF3, AFG2A, AGO1, AHDC1, AIPL1, ALKBH8, ALMS1, ANK3, AP1S2, AP4B1, AP4E1, AP4M1, AP4S1, ARID2, ARPC4, ASH1L, ASPNAT, ASXL3, ATG7, ATP9A, ATRX, ATXN7L3,
AUTS2, BCL11A, BCORL1, BICRA, BRAF, CABP4, CACNA1B, CACNA1H, CACNA2D1, CAMK2B, CAMTA1, CASK, CASZ1, CCNK, CDK19, CDKL5, CELF2, CEP290, CEP85L, CERT1, CHAMP1, CHD1, CHD3, CHD8, CHMP2B,
CHRNA2, CHRNA4, CHRNB2, CIC, CLCN3, CNTNAP2, CPLX1, CRB1, CREBBP, CRELD1, CRH, CRX, CSNK2A1, CTBP1, CTCF, CUX2, DDC, DDX6, DEAF1, DEPDC5, DHPS, DHX30, DLL1, DNAJC19, DOCK7,
DPAGT1, DPF2, DPYSL5, DYRK1A, EBF3, EEF1A2, EHMT1, EIF4A2, ELFN1, ELP2, EP300, EXT2, EXTL3, FBXO28, FBXW11, FDXR, FEM1B, FGFRL1, FLCN, FMR1, FOXG1, FOXP1, GABBR1, GABBR2, GABRA1,
GABRB3, GABRD, GABRG2, GDF6, GJA5, GJA8, GLYCTK, GNAI1, GNB2, GRIA2, GRIK2, GRIN1, GRIN2A, GRN, GUCY2D, H4C5, HDAC4, HECW2, HERC2, HIVEP2, HNRNPH2, HNRNPK, HNRNPR, HSPG2, HTT,
HUWE1, IFNG, IFT140, IKZF2, IMPDH1, IQCB1, IQSEC2, ITPR1, JKAMP, JRK, KAT5, KAT6A, KCNAB2, KCNB1, KCNJ13, KCNN2, KCNT1, KDM2B, KDM6B, KICS2, KIF15, KIF5C, KLHL20, KMT2A, KMT5B,
KPTN, KRAS, KYNU, LARP7, LCA5, LETM1, LGI1, LMNB1, LRAT, LUZP1, MACF1, MADD, MAP2K1, MAP2K2, MAPK1, MAPT, MARK2, MBD5, MECP2, MEF2C, MGAT2, MMP23B, MSL2, MYT1L, NAA10,
NAA15, NAA20, NAA60, NACC1, NAGS, NAPB, NARS1, NAV3, NDP, NEXMIF, NIPBL, NLGN3, NLGN4X, NMNAT1, NOVA2, NPC2, NR2F1, NSD2, NTNG1, NTNG2, NTRK2, OCA2, OCRL, OPHN1, OTX2,
PACS2, PCYT1A, PDE2A, PDPN, PDZD8, PGAP1, PGAP3, PIGF, POGZ, POLA1, PPFIA3, PPP2CA, PPP2R5C, PPP2R5D, PRDM16, PRKAR1B, PRKCZ, PRODH, PRPH2, PSEN1, PTRHD1, PUF60, PUM1, PUS7, RAB11B,
RAB39B, RAC1, RAI1, RBL2, RD3, RDH12, RERE, RFX7, RHOBTB2, RNU2-2, RNU4-2, RNU5B-1, RPE65, RPGRIP1, RPS6KC1, RTTN, SATB1, SCN1A, SH2B1, SHANK3, SHMT2, SIK1, SKI, SLC13A1, SLC1A4,
SLC4A10, SLC6A1, SLC6A11, SLC6A8, SLC9A6, SMARCA2, SMC1A, SNRPN, SOX5, SPATA7, SPEN, SPOUT1, SPTBN1, SQSTM1, SVBP, SYNGAP1, SYT1, TAF4, TANC2, TAOK1, TARDBP, TBC1D23, TBCD, TBR1, TBX1,
TCEAL1, TCF20, TCF4, TFE3, THOC2, TKT, TM2D3, TMEM106B, TMEM222, TMEM67, TPR, TRA2B, TRANK1, TRAPPC6B, TRAPPC9, TREM2, TRIM8, TRIO, TSC1, TSC2, TTI2, TUBB3, TUBB4B, TULP1, UBAP2L,
UBE3A, UBE4B, UBR5, UGGT1, USP45, VAMP2, VARS1, VCP, VPS13A, WBP4, WDR26, WDR4, WDR83OS, WSB2, YME1L1, YWHAZ, ZBTB18, ZBTB20, ZEB2, ZFX, ZMYM2, ZNF526, ZSCAN10, ZSWIM6

Exact source: HP:0031432
